cyp27a1
Homo sapiens, Harmonizome dataset GeneRIF Biological Term Annotations

cytochrome P450, family 27, subfamily A, polypeptide 1. This gene encodes a member of the cytochrome P450 superfamily of enzymes. The cytochrome P450 proteins are monooxygenases which catalyze many reactions involved in drug metabolism and synthesis of cholesterol, steroids and other lipids. This mitochondrial protein oxidizes cholesterol intermediates as part of the bile synthesis pathway. Since the conversion of cholesterol to bile acids is the major route for removing cholesterol from the body, this protein is important for overall cholesterol homeostasis. Mutations in this gene cause cerebrotendinous xanthomatosis, a rare autosomal recessive lipid storage disease. [provided by RefSeq, Jul 2008] (NCBI Entrez Gene Database, 1593)

Set type: biological term
Association: gene-biological term associations from literature-supported statements describing functions of genes
Measurement: association by literature curation

Genes (11):
CYP7A1, ADORA2A, CYP46A1, CYP11A1, MAPK8, CYP24A1, AR, CYP2R1, JUN, PPARG, CYP27A1
